# GOBP_WYBUTOSINE_BIOSYNTHETIC_PROCESS

Organism: Mus musculus
Source: MSigDB 2026.2.Mm, GO biological process

wybutosine biosynthetic process

Members (5):
- Lcmt2 (leucine carboxyl methyltransferase 2)
- Tyw1 (tRNA-yW synthesizing protein 1 homolog (S. cerevisiae))
- Trmt12
- Tyw3 (tRNA-yW synthesizing protein 3 homolog (S. cerevisiae))
- Tyw5 (tRNA-yW synthesizing protein 5)

Exact source: GO:0031591
